MP_DECREASED_DENDRITIC_SPINE_LENGTH
Mus musculus, MSigDB 2026.2.Mm, Mammalian Phenotype Ontology

decrease in the distance from the base to head of a dendritic spine

Exact source: MP:0020511

Members (8):
- Bbs4 (Bardet-Biedl syndrome 4)
- Bbs5 (Bardet-Biedl syndrome 5)
- Cul3 (cullin 3)
- Filip1 (filamin A interacting protein 1)
- Frmd5 (FERM domain containing 5)
- Mmp9 (matrix metallopeptidase 9)
- Supt16 (SPT16, facilitates chromatin remodeling subunit)
- Trap1 (TNF receptor-associated protein 1)
